HASPIN (histone H3 associated protein kinase)
Homo sapiens, KEA3, The Kinase Library library

Content: substrates predicted from peptide-array kinase motifs

Predicted substrates (780):
AAK1 AATF ABCB1 ABHD11 ACIN1 ACVR1 ACVR1B ADCY2 ADD1 ADD2 ADD3 AEBP2 AFDN AFF4 AGAP2 AGAP3 AHCTF1 AHNAK2 AHR AKAP12 AKAP4 AKNA AKR1C1 AKR1C3 AMPH
ANKRD33B ANLN ANP32B APC APOBEC3B AQP2 AR ARGLU1 ARHGAP11A ARHGAP19 ARHGAP21 ARHGAP22 ARHGAP35 ARHGAP39 ARHGAP4 ARHGAP9 ARHGEF10 ARHGEF11 ARHGEF18 ARHGEF26 ARHGEF37 ARID4A ARX ASAP1 ATAD2
ATF7IP ATG16L1 ATP8B1 ATXN2 AURKA AURKB AURKC AXIN1 BABAM1 BAD BAHD1 BAIAP2L2 BATF BAZ2B BCKDK BCLAF1 BICDL2 BIRC6 BLTP2 BPTF BRD1 BRWD3 BSN BTBD7 BTK
CA9 CABLES1 CABLES2 CACNA1B CACNG2 CAMSAP2 CAMSAP3 CARD11 CARHSP1 CARMIL1 CASKIN1 CASKIN2 CASP3 CBARP CBFA2T3 CBX3 CCDC120 CCDC6 CCDC61 CCDC85C CCDC97 CDC20 CDC25B CDC25C CDC42EP1
CDC42EP4 CDC5L CDCA2 CDCA3 CDCA5 CDCA7 CDK12 CDK13 CDK17 CDK2 CDKL5 CDR2 CDR2L CDT1 CENPA CENPC CENPF CENPK CENPT CEP135 CEP170 CEP170B CEP350 CHD1 CHD7
CHEK2 CHERP CHMP4C CHORDC1 CIAO3 CIBAR1 CIC CIT CKAP2 CLASP1 CLCN7 CLDN12 CLINT1 CLK1 CLK2 CLK3 CLK4 CMKLR1 COBLL1 CPAP CPSF6 CRYBG3 CSNK1D CSNK1E CTNNB1
CTPS1 CWC22 CYTH2 DAB2IP DACT1 DAPK3 DCAF1 DCLK1 DCLK2 DCLRE1C DCX DDB2 DDX49 DDX5 DGAT1 DGKD DGKZ DHRS11 DMAP1 DMWD DMXL1 DNAJB1 DNMT1 DNTTIP1 DNTTIP2
DOCK6 DOCK7 DONSON DOT1L DPPA4 DRD2 DROSHA DSP DUOX1 DYNC1LI1 DYNLRB1 EAPP ECT2 EDC4 EGFR EHBP1 EHMT1 EIF2AK2 EIF2AK3 EIF4E2 EIF4G1 ELF1 ELK1 EMSY ENDOV
ENTR1 ENTREP1 EPB41L4A EPC1 ERBB2 ERBIN ERMP1 EVI2B EXOC1 FAF1 FAM110D FAM171A2 FAM53C FARP1 FASN FBXW7 FGD4 FGF2 FHOD1 FMN2 FMNL2 FNBP1 FOXK1 FOXP3 FRMD4A
FRMD4B FRS2 FRYL FTSJ3 FXYD1 GAB1 GABRB3 GANAB GAS2L1 GCLM GEMIN5 GGA3 GIGYF2 GIPC1 GMNN GMPS GNA15 GNAZ GOLGA4 GPATCH8 GPM6A GPR15 GRAMD1B GREB1 GRHL1
GRIK1 GRIN1 GRK7 GRM7 GRWD1 GSK3A GTF2I H1-4 H2AX H2BC3 H3-3A H3-3B H3C1 H3C10 H3C11 H3C12 H3C2 H3C3 H3C4 H3C6 H3C7 H3C8 HAUS8 HDAC6 HELZ
HERC2 HEXIM1 HID1 HLX HMGB1 HNRNPA2B1 HNRNPUL2 HOXA9 HRH1 HSP90AA1 HSP90B1 IFI16 IGF2BP2 IL2RA ILDR1 INAVA INCENP INO80E INPP5E INVS IRS1 IRS2 ITGB5 ITPKA ITPKB
JMJD6 JPT2 KANK1 KATNB1 KCNJ1 KCNJ12 KCNK12 KCNK2 KCNN2 KCTD15 KDM1A KIAA1217 KIAA1671 KIF11 KIF13B KIF20A KIF23 KIF2A KIF2C KIF3A KIF4A KLHDC7B KMT2A KMT2B KRAS
KTN1 LARP1 LARP4 LARP4B LBR LDB1 LGR5 LIG3 LIMA1 LIMCH1 LIMD1 LIMK2 LIN54 LIN9 LMNA LMO7 LPAR1 LRRC8A LSR LTF LYSMD1 LYSMD2 MACF1 MAFG MAGEA11
MAGI3 MAP1A MAP1S MAP2K1 MAP3K11 MAP3K3 MAP4 MAP7D1 MAPKAP1 MAPT MARVELD2 MAST1 MAST3 MAT2B MATR3 MBP MBTD1 MCL1 MCM2 MCRIP1 MDM4 MELK METAP2 MICALL1 MICALL2
MIDEAS MINK1 MKI67 MLLT6 MMACHC MORC2 MPIG6B MPRIP MTA1 MTA2 MTCL2 MTMR10 MTSS2 MTX1 MYBBP1A MYBL2 MYBPC2 MYC MYCBP2 MYCT1 MYG1 MYH1 MYH13 MYH16 MYH2
MYH3 MYH4 MYH6 MYH7 MYH8 MYH9 MYL11 MYL9 MYO1D MYO1F NADK NBEAL1 NCAPD3 NCAPH NCF1 NCF4 NCOA5 NCOR2 NDE1 NDRG2 NDRG3 NEDD4L NEK9 NELFE NFATC1
NFATC2 NFATC4 NFKB2 NFX1 NHERF1 NHSL1 NHSL3 NKAP NKTR NOP56 NOP58 NOP9 NPAT NPM1 NPM3 NR1I3 NR2F6 NSD2 NSD3 NSMCE4A NUCKS1 NUMA1 NUP133 NUP93 NUP98
NUSAP1 NYAP2 OPRL1 ORAI1 OSBPL8 OXSR1 PACSIN2 PAK3 PAK4 PAK6 PALLD PARD3 PBRM1 PCM1 PDCD11 PDE3A PDE3B PDGFRA PDHA1 PDHA2 PDZD2 PEG10 PERM1 PFKM PFKP
PFN1 PGBD3 PHACTR4 PHF2 PHF6 PHF8 PHGDH PHIP PHLDB1 PHRF1 PIMREG PIP5K1C PJA2 PKMYT1 PKN3 PKP2 PKP3 PLD1 PLEC PLEKHA3 PLEKHA4 PLEKHA5 PLEKHA6 PLEKHA7 PLEKHM3
PLK1 PML PNISR POF1B POLR1G POM121 POM121C POMT2 POU5F1 PPARGC1A PPFIA1 PPHLN1 PPIL4 PPIP5K1 PPM1H PPP1R12A PPP1R12B PPP1R12C PPP1R13L PPP1R3G PRAM1 PRC1 PRDM2 PRICKLE2 PRICKLE3
PRKACA PRKACB PRKACG PRKAG2 PRM1 PRM2 PROSER3 PRP4K PRPF38B PRR14 PRR5 PRRC2C PSME3 PTH1R PTOV1 PTPN21 PTPN22 PTPN6 RAB11FIP5 RAB42 RACGAP1 RALA RALGAPA2 RANBP3 RAP1GAP
RAP1GAP2 RAPH1 RASAL2 RASAL3 RASL11A RASSF1 RB1 RBBP5 RBBP6 RBM12 RBM12B RBM14 RBM15 RBM15B RBM17 RBM39 RBM4 RBM8A RCC1 RELA REPS2 RGS18 RGS3 RGS9 RHEB
RIF1 RILPL1 RIOK1 RIPOR1 RLIM RNMT RNPS1 RPL19 RPL22 RPL26 RPL26L1 RPL27A RPL3 RPS3A RPS6KB1 RPS6KB2 RPS7 RRAD RSRC1 RTKN RUNX1 RUNX2 S1PR4 SACK1E SART1
SCAF1 SCAF11 SCARF2 SCN1A SCN5A SELENON SELL SEPTIN1 SETD2 SF1 SF3B1 SFPQ SGO1 SH2D3A SH3BP4 SH3GL1 SHANK2 SHANK3 SHC1 SIPA1L1 SIPA1L3 SLAIN2 SLBP SLC14A2 SLC18A2
SLC18B1 SLC1A3 SLC25A11 SLC2A4RG SLC5A6 SLC9A1 SLK SLTM SLX4 SMARCC2 SMN1 SMN2 SNIP1 SNRPA1 SON SOX9 SPAG1 SPATA18 SPATS2 SPECC1 SPECC1L SPEN SPN SPNS1 SQSTM1
SRCAP SRRM1 SRRM2 SRSF1 SRSF10 SRSF11 SRSF2 SRSF3 SRSF4 SRSF5 SRSF6 SRSF7 STMN1 STRN4 STX4 SUPT16H SUPT5H SUPT6H SV2A SYDE1 SYDE2 SYNPO SYNPO2L SYTL4 SYTL5
TACC1 TASOR2 TBC1D10B TBC1D3 TBCB TBXA2R TCEAL1 TCF12 TCF20 TCOF1 TERF1 TESK2 TFAM TFAP2A TFPT TGFB1I1 TGFBR1 THRAP3 TIAM1 TICRR TJAP1 TJP1 TJP2 TKFC TLX3
TMC6 TMEM192 TMEM259 TMEM9B TMTC1 TNFRSF1A TNIK TNNI3 TNRC6B TNS1 TNS4 TOR4A TP53BP1 TP53RK TPX2 TRA2A TRA2B TRAF7 TRAK1 TRIM29 TRIP12 TRPA1 TRPC3 TRPC5 TSC2
TTBK1 TTK TTN TUBA1A TUBA1B TUBA1C TUBA3C TUBA3D TUBA3E TUBA4A UBA6 UBE2O UBXN2B UCKL1 UHRF1 USP32 USP6 VDR VHL VIL1 VIRMA VRK1 WASHC2A WASHC2C WDR13
WDR4 WDR43 WDR44 WDR62 WT1 YJU2B ZC3H13 ZC3H14 ZC3H18 ZC3HAV1 ZC3HC1 ZCCHC17 ZCCHC7 ZFC3H1 ZFP91 ZNF148 ZNF212 ZNF219 ZNF318 ZNF324 ZNF48 ZNF608 ZNF609 ZNF638 ZNF672
ZNF687 ZNRF2 ZSCAN29 ZZEF1 ZZZ3
